Organism: Rattus norvegicus
Source: Gene Ontology annotations
Aspect: biological process
Evidence codes: IEA electronic annotation; IMP mutant phenotype; ISO sequence orthology

Genes annotated directly (3):
- Tgfbr1 (transforming growth factor, beta receptor 1): involved in, ISO
- Dyrk1a (dual specificity tyrosine phosphorylation regulated kinase 1A): involved in, IMP PMID:27056896
- Bmpr1a (bone morphogenetic protein receptor type 1A): involved in, IEA; ISO

Genes annotated directly: acts upstream of or within, ISO (7):
- Gata4 (GATA binding protein 4)
- Fgf20 (fibroblast growth factor 20)
- Foxp1 (forkhead box P1)
- Mapk11 (mitogen-activated protein kinase 11)
- Mir3582 (microRNA 3582)
- Mir133a1 (microRNA 133a-1)
- Nkx2-5 (NK2 homeobox 5)

Further genes annotated to more specific terms (53):
Apc, Asz1, Bmp10, Ccnb1, Ccnd2, Cdk1, Cited2, Cxadr, Erbb4, Fgf2, Fgf9, Fgfr1, Fgfr2, Gata6, Gja1, Gli1, H19, Hdac2, Hey2, Kcnk2, Mapk1, Mapk14, Mef2c, Mir1, Mir199a2,
Mir1a-1, Mir204, Mir210, Mir222, Mir410, Mir494, Mir495, Mir873, Ncam1, Nog, Notch1, Nrg1, Pim1, Pten, Rbp4, Rbpj, Sav1, Tbx1, Tbx2, Tbx20, Tbx5, Tgfbr2, Tgfbr3, Tp73, Vgll4,
Wnt2, Yap1, Zfpm2

GO term: regulation of cardiac muscle cell proliferation
Any process that modulates the frequency, rate or extent of cardiac muscle cell proliferation.
Identifier: GO:0060043
Synonyms: regulation of heart muscle cell proliferation
Parent terms: is a regulation of cell population proliferation; is a regulation of cardiac muscle tissue growth
Regulates: regulates cardiac muscle cell proliferation
Child terms with annotated genes: negative regulation of cardiac muscle cell proliferation (18); positive regulation of cardiac muscle cell proliferation (39)
